Pancreas-pancreatic Ductal Cell
Homo sapiens, Enrichr library Tabula Sapiens

Set type: marker genes of a cell type
Resource: https://tabula-sapiens-portal.ds.czbiohub.org/

Genes (100):
- ACTG1 (actin gamma 1)
- ANXA2 (annexin A2)
- ANXA4 (annexin A4)
- ATP1B1 (ATPase Na+/K+ transporting subunit beta 1)
- CCL2 (C-C motif chemokine ligand 2)
- CEL (carboxyl ester lipase)
- CELA2A (chymotrypsin like elastase 2A)
- CELA2B (chymotrypsin like elastase 2B)
- CELA3A (chymotrypsin like elastase 3A)
- CFTR (CF transmembrane conductance regulator)
- CLPS (colipase)
- CLU (clusterin)
- CPA1 (carboxypeptidase A1)
- CPA2 (carboxypeptidase A2)
- CPB1 (carboxypeptidase B1)
- CTRB1 (chymotrypsinogen B1)
- CTRB2 (chymotrypsinogen B2)
- CTRC (chymotrypsin C)
- EEF1A1 (eukaryotic translation elongation factor 1 alpha 1)
- FTH1 (ferritin heavy chain 1)
- GP2 (glycoprotein 2)
- HSP90AA1 (heat shock protein 90 alpha family class A member 1)
- KRT18 (keratin 18)
- KRT8 (keratin 8)
- MT-ATP6 (mitochondrially encoded ATP synthase 6)
- MT-CO1 (mitochondrially encoded cytochrome c oxidase I)
- MT-CO2 (mitochondrially encoded cytochrome c oxidase II)
- MT-CO3 (mitochondrially encoded cytochrome c oxidase III)
- MT-CYB (mitochondrially encoded cytochrome b)
- MT-ND1 (mitochondrially encoded NADH dehydrogenase 1)
- MT-ND2 (mitochondrially encoded NADH dehydrogenase 2)
- MT-ND3 (mitochondrially encoded NADH dehydrogenase 3)
- MT-ND4 (mitochondrially encoded NADH dehydrogenase 4)
- MT-ND4L (mitochondrially encoded NADH 4L dehydrogenase)
- MT-ND5 (mitochondrially encoded NADH dehydrogenase 5)
- MYL6 (myosin light chain 6)
- PLA2G1B (phospholipase A2 group IB)
- PNLIP (pancreatic lipase)
- PNLIPRP1 (pancreatic lipase related protein 1)
- PNLIPRP2 (pancreatic lipase related protein 2 (gene/pseudogene))
- PRSS2 (serine protease 2)
- PTMA (prothymosin alpha)
- REG1A (regenerating family member 1 alpha)
- RPL11 (ribosomal protein L11)
- RPL12 (ribosomal protein L12)
- RPL13A (ribosomal protein L13a)
- RPL15 (ribosomal protein L15)
- RPL18 (ribosomal protein L18)
- RPL18A (ribosomal protein L18a)
- RPL19 (ribosomal protein L19)
- RPL21 (ribosomal protein L21)
- RPL28 (ribosomal protein L28)
- RPL29 (ribosomal protein L29)
- RPL3 (ribosomal protein L3)
- RPL30 (ribosomal protein L30)
- RPL32 (ribosomal protein L32)
- RPL34 (ribosomal protein L34)
- RPL35A (ribosomal protein L35a)
- RPL36 (ribosomal protein L36)
- RPL37 (ribosomal protein L37)
- RPL37A (ribosomal protein L37a)
- RPL39 (ribosomal protein L39)
- RPL41 (ribosomal protein L41)
- RPL5 (ribosomal protein L5)
- RPL6 (ribosomal protein L6)
- RPL7A (ribosomal protein L7a)
- RPL8 (ribosomal protein L8)
- RPL9 (ribosomal protein L9)
- RPLP1 (ribosomal protein lateral stalk subunit P1)
- RPLP2 (ribosomal protein lateral stalk subunit P2)
- RPS11 (ribosomal protein S11)
- RPS13 (ribosomal protein S13)
- RPS14 (ribosomal protein S14)
- RPS15 (ribosomal protein S15)
- RPS15A (ribosomal protein S15a)
- RPS16 (ribosomal protein S16)
- RPS18 (ribosomal protein S18)
- RPS19 (ribosomal protein S19)
- RPS2 (ribosomal protein S2)
- RPS21 (ribosomal protein S21)
- RPS23 (ribosomal protein S23)
- RPS24 (ribosomal protein S24)
- RPS27 (ribosomal protein S27)
- RPS27A (ribosomal protein S27a)
- RPS28 (ribosomal protein S28)
- RPS29 (ribosomal protein S29)
- RPS3 (ribosomal protein S3)
- RPS3A (ribosomal protein S3A)
- RPS4X (ribosomal protein S4 X-linked)
- RPS6 (ribosomal protein S6)
- RPS7 (ribosomal protein S7)
- RPS8 (ribosomal protein S8)
- RPS9 (ribosomal protein S9)
- S100A10 (S100 calcium binding protein A10)
- SLC4A4 (solute carrier family 4 member 4)
- SPINK1 (serine peptidase inhibitor Kazal type 1)
- SYCN (syncollin)
- TMSB4X (thymosin beta 4 X-linked)
- TPM1 (tropomyosin 1)
- TPT1 (tumor protein, translationally-controlled 1)
